PMC3118279__F2
Homo sapiens, Harmonizome dataset PFOCR Pathway Figure Associations 2023

Ingenuity Pathway Analysis of epidermal genetic information retrieval-harvested melanoma specimens identifies overexpressed genes involved in melanocyte development and pigmentation (Pathway Figure Optical Character Recognition, )

Study: PMC3118279
Link: https://pfocr.wikipathways.org/figures/PMC3118279__F2.html
Set type: pathway

Genes (8):
GRB2, SOX10, PAX3, KIT, BCL2, MITF, SRC, CRK
